Organism: Homo sapiens
Source: Enrichr library DisGeNET
Set type: genes associated with a disease
Resource: https://www.disgenet.org

Genes (35):
- AKT1 (AKT serine/threonine kinase 1)
- ALK (ALK receptor tyrosine kinase)
- BCL6 (BCL6 transcription repressor)
- CD34 (CD34 molecule)
- CTAG1A (cancer/testis antigen 1A)
- CTAG1B (cancer/testis antigen 1B)
- CTNNB1 (catenin beta 1)
- CTSL (cathepsin L)
- EPHB2 (EPH receptor B2)
- EWSR1 (EWS RNA binding protein 1)
- FGF23 (fibroblast growth factor 23)
- JAZF1 (JAZF zinc finger 1)
- KIT (KIT proto-oncogene, receptor tyrosine kinase)
- LCN2 (lipocalin 2)
- LHFPL6 (LHFPL tetraspan subfamily member 6)
- MAPK1 (mitogen-activated protein kinase 1)
- MIR200C (microRNA 200c)
- MMP14 (matrix metallopeptidase 14)
- MMP2 (matrix metallopeptidase 2)
- MMP9 (matrix metallopeptidase 9)
- NR4A3 (nuclear receptor subfamily 4 group A member 3)
- PALD1 (phosphatase domain containing paladin 1)
- PALLD (palladin, cytoskeletal associated protein)
- PDGFB (platelet derived growth factor subunit B)
- PDGFRA (platelet derived growth factor receptor alpha)
- PIK3CA (phosphatidylinositol-4,5-bisphosphate 3-kinase catalytic subunit alpha)
- PIK3CB (phosphatidylinositol-4,5-bisphosphate 3-kinase catalytic subunit beta)
- PIK3CD (phosphatidylinositol-4,5-bisphosphate 3-kinase catalytic subunit delta)
- PIK3CG (phosphatidylinositol-4,5-bisphosphate 3-kinase catalytic subunit gamma)
- RND3 (Rho family GTPase 3)
- SDC1 (syndecan 1)
- SS18 (SS18 subunit of BAF chromatin remodeling complex)
- SYT1 (synaptotagmin 1)
- TFE3 (transcription factor binding to IGHM enhancer 3)
- TGFB2 (transforming growth factor beta 2)

Set: Mesenchymal Cell Neoplasm
